Organism: Homo sapiens
Source: Harmonizome dataset GO Biological Process Annotations 2015
Set type: biological process

Genes (33):
- ALKBH1 (alkB homolog 1, histone H2A dioxygenase)
- ANGPT1 (angiopoietin 1)
- BMP4 (bone morphogenetic protein 4)
- CCL15 (C-C motif chemokine ligand 15)
- CCL16 (C-C motif chemokine ligand 16)
- CCL3 (C-C motif chemokine ligand 3)
- CCL5 (C-C motif chemokine ligand 5)
- CORO1A (coronin 1A)
- FGF10 (fibroblast growth factor 10)
- FGF2 (fibroblast growth factor 2)
- FGF7 (fibroblast growth factor 7)
- FGF8 (fibroblast growth factor 8)
- HGF (hepatocyte growth factor)
- HMGB1 (high mobility group box 1)
- HMGB2 (high mobility group box 2)
- LGALS3 (galectin 3)
- MET (MET proto-oncogene, receptor tyrosine kinase)
- MIF (macrophage migration inhibitory factor)
- NRP1 (neuropilin 1)
- NTF3 (neurotrophin 3)
- PDGFB (platelet derived growth factor subunit B)
- PLXNB3 (plexin B3)
- PTPRJ (protein tyrosine phosphatase receptor type J)
- SAA1 (serum amyloid A1)
- SAA2 (serum amyloid A2)
- SAA4 (serum amyloid A4, constitutive)
- SCG2 (secretogranin II)
- SCRIB (scribble planar cell polarity protein)
- SEMA5A (semaphorin 5A)
- TSC2 (TSC complex subunit 2)
- VEGFA (vascular endothelial growth factor A)
- VEGFC (vascular endothelial growth factor C)
- VEGFD (vascular endothelial growth factor D)

Set: positive chemotaxis
The directed movement of a motile cell or organism towards a higher concentration of a chemical. (Gene Ontology, GO_0050918)
Link: http://amigo.geneontology.org/amigo/term/GO:0050918
